Organism: Danio rerio
Source: Gene Ontology annotations
Aspect: molecular function
Evidence codes: IEA electronic annotation; ISS sequence or structural similarity

Genes annotated directly (1):
- ubiad1 (UbiA prenyltransferase domain containing 1): enables, ISS; IEA

GO term: menadiol geranylgeranyltransferase activity
Catalysis of the reaction: menadiol + (2E,6E,10E)-geranylgeranyl diphosphate = menaquinol-4 + diphosphate.
Identifier: GO:0120566
Parent terms: is a prenyltransferase activity
